# Clamp (Chromatin-linked adaptor for MSL proteins)

Organism: Drosophila melanogaster
Source: ChIP-Atlas target genes
Method: ChIP-seq peaks within 1 kb of the transcription start site, averaged over public experiments; at most 1,000 genes are listed

Genes ranked by mean peak score (1000):
ORY, unc-4, oc, Vsx2, bi, grn, btd, opa, caup, Ptx1, mid, Vsx1, Lim1, wg, trh, H15, mts, Rack1, cad, lbe, inv, vg, ap, Dr, disco,
toy, nsl1, Acyp2, ems, c(3)G, Nost, grh, otp, wcy, CG4949, atl, Wsck, noc, pzg, CG12974, eyg, Sox21b, rno, mri, CG1354, tna, pdm3, ss, mirr, Src64B,
HDAC1, zpg, Rexo5, CG13380, CG4174, Dfd, CG6891, CG11151, FBXO11, CG13891, CCKLR-17D3, IntS6, cnc, Rtel1, tara, L, Optix, dikar, Psc, B-H1, Ip6k, Gbeta13F, en, tup, SoxN,
Der-1, Rab35, lab, Set2, CG1998, Su(z)2, abd-A, Pp1-87B, NANS, scro, tey, Dll, CG18766, nub, hth, rdgA, Fen1, pnt, Dek, CG1628, HGTX, disco-r, Hsp70Ba, Ythdc1, CG12010,
SMC1, Hsp68, BNIP3, Fbl6, robo1, Traf4, Tsp42Ea, CG30159, ssp3, mub, bab2, dve, wapl, SRPK, dup, su(Hw), Polr2I, scny, Rac2, CrebB, rib, eIF4G2, CG33111, svp, AlkB,
CG31729, Uba1, Abcd3, CG43255, mld, dac, AGO1, CG31688, Patronin, eIF3b, so, Tab2, mip40, mRpL53, CG33155, trbl, bnl, gsb, RpL7A, dx, Kpc1, CG42542, Dlg5, CG4970, psq,
E5, C15, Ubqn, dome, Git, Elp2, Gyc76C, CG42637, Doc2, lawc, RasGAP1, fs(1)h, mod(mdg4), mys, His4:CG33909, His4:CG33905, His4:CG33903, His4:CG33901, His4:CG33889, His4:CG33887, His4:CG33885, His4:CG33883, His4:CG31611, Drat, osa,
Tlk, Nt5c, Gp150, Alh, Not1, CG17544, CG10098, Atxn7, D, Df31, tai, twi, ph-d, RnpS1, mura, ph-p, pnr, shn, 14-3-3zeta, Cpsf6, mab-21, stwl, CG3919, Scr, ctrip,
erm, Smox, CG8306, salm, vvl, slp1, RpL14, Nelf-E, Adf1, CG1907, HDAC6, CG9114, His3:CG33866, His3:CG33863, His3:CG33860, His3:CG33857, His3:CG33854, His3:CG33851, His3:CG33848, His3:CG33845, His3:CG33842, His3:CG33839, His3:CG33836, His3:CG33833, His3:CG33815,
His3:CG33812, His3:CG33809, His3:CG33806, His3:CG33803, His3:CG31613, CG8635, sktl, CG6424, CG46315, Asx, Cpr, Cpsf160, TRAM, Dpit47, Pez, Calr, Nedd4, SpdS, CG32486, Drgx, His3:CG33830, His3:CG33827, His3:CG33824, His3:CG33821, His3:CG33818,
scyl, eIF4E1, lola, yps, ben, brk, spz, OXA1L, CG8036, unc-5, dco, Mhcl, PAN3, Imp, Glyp, bru2, Fili, snRNP-U1-70K, Cka, fru, lbl, CG11629, betaTub60D, Akt, Ntan1,
COX7AL2, CG17600, CG17598, lace, egr, Doc1, bel, CG10321, rtv, Dlic, CG32772, tsh, shot, Pdk1, hng2, CG9839, slgA, sm, CG6329, Bx, retm, frj, tef, HisRS, LRR,
fz, CLIP-190, CG7987, CG30496, Reph, Coq9, Clamp, NFAT, CG2691, CG42238, Eip63E, Itgbn, Ptpmeg2, AP-1gamma, e(r), ENGase, rdx, Nop56, mats, Xrp1, msi, Gsc, Edg84A, Sdc, srp,
jvl, Sara, mtd, CG11655, CG3164, lin-52, CG15771, Pka-C1, CG32264, p, Trf4-1, Sema2a, Galphaq, Rtnl1, fra, Bicra, CG45086, nocte, CG6656, ftz-f1, mam, kay, nej, ush, Act5C,
His2B:CG33868, CG12730, Dok, Axn, eff, RhoGDI, CG8004, CG12112, CtBP, RpS28a, Mgat2, His2B:CG33904, His2B:CG33898, His2B:CG33896, His2B:CG33894, His2B:CG33892, His2B:CG33890, CG2889, ttk, NK7.1, Hip14, drm, PolD1, hoip, MFS10,
coro, Ubi-p5E, Egfr, knrl, MESK2, TAF1C-like, vri, Sema1b, HmgD, Lac, mor, Hel89B, CG8389, Vha68-2, Tm1, CG5004, Hsp70Ab, Hsp70Aa, Ufc1, Atpalpha, moody, mnb, jigr1, run, Cul5,
Hers, Moca-cyp, Gfat2, croc, Spase22-23, mask, MEP-1, Hsp70Bc, slim, Rm62, Ttd14, RhoGAPp190, cbt, Rab5, Axud1, InR, cu, CG8031, SPoCk, CrebA, Glut4EF, CG3408, sesB, Snx27, Pgant5,
CG5828, RpL7, Ripalpha, Pdp1, dnc, THADA, T48, loaf, salr, Itpr, CG7546, CAP, Topors, CG15107, Pits, nod, Fsn, Dp, Rho1, CG8414, puc, gce, fry, CG16717, Vha26,
noi, eve, upSET, raskol, Svil, Nuak, ps, CG4259, Hsp70Bb, Hph, lolal, repo, Cdep, Atg5, Rh5, Elp6, Dic1, eIF4A, Pp2C1, Cdc14, Larp4B, tay, Rox8, CG5986, CG33229,
Trl, Doc3, Hsc70-4, skd, NTPase, lig, CG17977, B-H2, CG9331, Sp1, lilli, Tango5, vir-1, sgl, CG34386, Syx1A, CG43711, bol, RapGAP1, CG5504, Rpn8, Meltrin, DCP2, Slik, HnRNP-K,
bbx, Nprl3, upd2, CG3788, corto, brat, tmod, Gycbeta100B, Pfrx, dbo, numb, akirin, Hsp70Bbb, slp2, Npl4, dom, CG30394, Nnf1a, cv-c, eRF1, chb, ebd1, CG45218, sob, mrj,
beat-Ia, norpA, stg, Flo2, ADD1, tws, baz, wap, Usp2, PI31, spi, ck, sws, bru3, Rbbp5, Dhpr, CG45544, CG8160, Abd-B, Arf1, CG11109, arr, CG11050, Ilp6, kn,
Pdi, Pkn, put, CG32767, spoon, par-1, CG6106, CG4991, CG16700, spir, CG32590, BtbVII, mei-W68, CG33453, Usp5, CG10914, sens-2, OstDelta, CG14488, Synj, pdm2, CG14200, CG30289, Sh3beta, br,
cic, ksh, pum, Tudor-SN, mRpL17, tacc, OdsH, 18w, REPTOR, Trf2, Ten-a, Tob, peb, CG7326, Dora, mgl, CG5953, ReepA, wts, scrib, Rala, jub, Nup214, bmm, CG10433,
CG44094, Trp1, Pi3K21B, CG8745, CG33523, Galk, dap, su(sable), Spn, plum, trx, Axs, drongo, His4:CG33899, His4:CG33897, His4:CG33895, His4:CG33893, His4:CG33891, ey, Lasp, CG43954, Poxm, sdt, SMSr, smid,
gb, CG5815, wdb, N, chn, Sox21a, Nf1, Pp2B-14D, Brd7-9, Rbfox1, dj-1beta, exex, His3.3B, dlg1, pins, CG5068, ewg, Desat1, Usp15-31, rgn, CG44774, ham, CG44001, CG44000, CG33995,
CG31650, AMPKalpha, RpS21, bun, CG3104, Fkbp12, hppy, CG13124, trol, prd, KrT95D, RhoGEF2, CG32532, ZnT41F, PNUTS, CG42329, CG9281, CG15601, eya, CG42507, CG8929, Paics, CG2991, odd, CG8034,
CG9062, His4:CG33869, chinmo, CG13220, Su(dx), Mob2, gw, SNF4Agamma, CG3097, CG30105, His2B:CG33910, His2B:CG33902, Dscam1, His2B:CG17949, Smurf, CG12863, lectin-22C, CG6163, larp, RanBPM, Cp110, CG12576, ASPP, soti, pod1,
C3G, ro, Hmt4-20, His2B:CG33908, His2B:CG33906, His2B:CG33900, His2B:CG33888, His2B:CG33886, His2B:CG33884, His2B:CG33880, His2B:CG33878, His2B:CG33870, chic, Rap1, Tomosyn, wnd, Hnf4, AANATL4, omd, E(spl)mbeta-HLH, CG10512, Lam, pico, flfl, Ubr1,
Targ2, Targ1, XNP, CG5116, CG42488, Dredd, ebd2, Nup205, Sar1, ric8a, Ant2, Sesn, CG46429, Hel25E, dlt, Cdc37, alpha-Spec, pigs, chrb, ScsbetaA, MED8, RpS12, Adk2, sbb, tutl,
His2A:CG33808, CG10543, lic, hep, cpo, ct, RpL18A, CG31140, MESR4, CHES-1-like, pes, Pop1, mRpL14, Mlc-c, CG32638, CG15717, CycG, heix, CG17328, His4:CG33875, His4:CG33873, His4:CG33871, Eip78C, sea, CG31626,
SkpA, Ndae1, Dbct, CG15027, Bsg, Mcr, Nup153, CG9784, Hr39, CG11791, FER, stai, Fur1, klu, Hsp27, rho, Vps33B, rudhira, sgg, Glys, Btk, Pep, mei-P26, dnt, gish,
CG12054, CG10466, CdGAPr, PGRP-LA, Unc-115a, CG12290, Akap200, piwi, Syp, fz4, CG9920, CG9003, slmb, CG5793, Tao, Fmr1, aru, TER94, rt, mtgo, Vap33, CG2162, Ugt303B2, CG1578, CG33679,
PolE1, Pde8, ics, CG34228, wun, Cypl, Hipk, daw, lap, insb, RhoGAP19D, ACC, tin, fax, UbcE2H, Tpst, CG46311, PyK, CG10055, PRAS40, Ald1, Nup44A, cact, Mnr, Chpf,
CG1737, NdufV3, CG6788, CG12661, CG2924, rols, eIF5B, Polr3F, CG46463, armi, fd96Cb, Fhos, CG18549, His4:CG33881, His4:CG33879, His4:CG33877, zfh1, Mvl, shep, jumu, Gs2, His2A:CG33865, His2A:CG33862, His2A:CG33850, His2A:CG33847,
His2A:CG33844, His2A:CG33841, His2A:CG33838, His2A:CG33835, His2A:CG33832, Snoo, Lis-1, bip1, CG1812, Mbs, Sik3, pb, Nadk1a, RpL7-like, JhI-21, CG34164, RhoGAP15B, CG3847, pkaap, crp, kra, BCL7-like, Liprin-gamma, ptc, Eip75B,
CG10949, Arpc2, RpL31, CG12929, spdi, Trap1, Bap170, Hsp110, pdgy, CycE, RpS19a, Rok, Chc, Serinc, Zdhhc8, nuf, Abl, E(bx), tun, mAChR-A, Sema5c, His2A:CG33829, His2A:CG33826, His2A:CG33823, His2A:CG33820,
His2A:CG33817, His2A:CG33814, His2A:CG31618, Pop4, nmo, egl, mthl14, CG2003, CG43886, CG42445, upd1, CG30015, CG6966, fkh, Npc2a, Got2, CG42258, msn, bowl, CG8249, fl(2)d, CG13339, hbn, Socs36E, px,
CG10126, Orct2, Uev1A, Membrin, NKAIN, Hmx, zfh2, CG2211, Nup50, Asap, CG6726, CG17110, CG9171, CG17681, prage, CG13917, Lrch, CG6040, loco, Vha55, Snx3, alpha-Man-Ia, Moe, CG15211, His4r,
D2hgdh, CG2909, Mettl3, S, ast, Amun, CG13001, CG6470, CROT, CG12877, fray, Tsp42Ef, wake, smg, how, Galphai, Eip74EF, LamC, CG5087, Orai, CG13204, AdoR, trio, rin, S6KL
